Experimental Mammary Neoplasms
Mus musculus, Rat Genome Database disease ontology annotations

Experimentally induced mammary neoplasms in animals to provide a model for studying human BREAST NEOPLASMS.

Identifier: DOID:9005233
Synonyms: Experimental Mammary Neoplasm
Parent terms: is a Animal Mammary Neoplasms; is a Experimental Neoplasms
Evidence codes: EXP inferred from experiment; IAGP association of genotype and phenotype; IDA direct assay; IEP expression pattern; IMP mutant phenotype; ISO sequence orthology

Genes annotated directly (294):
- Terc: IEP PMID:9857231
- Alox5ap: ISO PMID:18959458
- Lhcgr: ISO PMID:15044717
- Wnt5b: IDA PMID:8065359
- Tle4 (transducin-like enhancer of split 4): ISO from CTD PMID:12376462
- Eno1: ISO from CTD PMID:12376462
- Hba-a1: ISO from CTD PMID:12376462
- Gata3: ISO from CTD PMID:16316942
- Srsf2: ISO from CTD PMID:16316942
- Snrpd3: ISO from CTD PMID:16316942
- Gh: EXP from CTD PMID:15528971; ISO from CTD PMID:12082019; ISO PMID:17584969 | treatment, ISO PMID:6139974
- Dusp6: ISO from CTD PMID:16316942
- Mrc2: ISO from CTD PMID:16316942
- Clu: disease progression, ISO PMID:23099883
- Gss: ISO from CTD PMID:12376462
- Mmp13: severity, IEP PMID:18698413
- Pak4 (p21 (RAC1) activated kinase 4): ISO PMID:20697354
- Brca1: ISO from CTD PMID:12203372; ISO PMID:12203372; ISO PMID:17505536 | susceptibility, IAGP PMID:18443292
- Fas: IMP PMID:18094967
- Cad: disease progression, ISO PMID:6030068
- Mdh2 (malate dehydrogenase 2, NAD (mitochondrial)): ISO from CTD PMID:12376462
- Abcb1b: EXP from CTD PMID:14633655; IEP PMID:19654309
- Rcn1: ISO from CTD PMID:16316942
- Hnrnpa1: ISO from CTD PMID:16316942
- Il18bp (interleukin 18 binding protein): ISO PMID:18959458
- Epo: treatment, ISO PMID:12118093
- Nfe2l2: treatment, ISO PMID:22072621
- Areg: IEP PMID:10225449; ISO PMID:18421211
- Fgf10: ISO PMID:18421211
- Thbs1: ISO PMID:15459484
- Selenop: ISO from CTD PMID:12376462
- Lpl: ISO from CTD PMID:12376462
- Cav1: IEP PMID:9685399 | onset, IAGP PMID:15355971 | treatment, ISO PMID:15334058
- Scarb1: ISO from CTD PMID:12376462
- Spp1: ISO from CTD PMID:15318939
- Casp8: severity, ISO PMID:20732338
- Cd274: treatment, ISO PMID:29043842
- Fgf8: IMP PMID:9840935
- Mgp (matrix Gla protein): ISO from CTD PMID:12376462
- Flt3 (FMS-like tyrosine kinase 3): IMP PMID:10498246
- Map2k3: ISO PMID:24233520
- Kdr: ISO PMID:15170218; ISO PMID:19888452
- Id3: ISO from CTD PMID:12376462
- Glycam1: ISO from CTD PMID:16316942
- Cds1: ISO from CTD PMID:16316942
- Tgfb1: IMP PMID:8466857
- Casp3: severity, ISO PMID:20732338 | treatment, ISO PMID:23404339; ISO PMID:26699876
- Sncg: ISO from CTD PMID:16316942
- Cd40: IEP PMID:21137078
- Snx9: ISO PMID:27766425
- Wnt7b: IDA PMID:8065359
- Cdk6: ISO from CTD PMID:25221644
- Prl: ISO from CTD PMID:16316942
- Abcg2: ISO from CTD PMID:22767648
- Kit: ISO PMID:18445266
- Tgfbr2: ISO PMID:12808151
- Ptbp1: ISO from CTD PMID:12376462
- Rpl6: ISO from CTD PMID:12376462
- Hmox1 (heme oxygenase 1): ISO from CTD PMID:16319139 | treatment, ISO PMID:23215791
- Ucp2: ISO from CTD PMID:16316942
- Pebp1: ISO from CTD PMID:12376462
- mt-Co1: ISO from CTD PMID:12376462
- Gnai2: ISO from CTD PMID:16316942
- Epcam: ISO from CTD PMID:16316942
- Map2k7: ISO from CTD PMID:21317887
- Rela: IEP PMID:16288051
- Phb1: ISO from CTD PMID:12376462; ISO PMID:12376462
- Adcy5: ISO from CTD PMID:12376462
- Agtr1a: EXP from CTD PMID:8389152; ISO PMID:18421211
- Ctnnb1: IAGP PMID:18060046; IEP PMID:17510243
- Prdx2: ISO from CTD PMID:16316942
- Erbb2 (erb-b2 receptor tyrosine kinase 2): ISO PMID:12150826; ISO PMID:17203220; ISO PMID:1913683; 1 more
- Cask: ISO from CTD PMID:12376462
- Wnt1 (WNT family member 1): IDA PMID:8065359; IDA PMID:9419423
- Tubb2b (tubulin, beta 2B class IIB): ISO from CTD PMID:12376462
- Col5a1: ISO from CTD PMID:12376462
- Tkt: ISO from CTD PMID:12376462
- Lsr: ISO from CTD PMID:12376462
- Ran: ISO from CTD PMID:12376462
- Csf1: ISO PMID:15205327
- Tff1: ISO from CTD PMID:21283680
- Esr2: ISO from CTD PMID:15637090; ISO PMID:15637090 | treatment, ISO PMID:24078029
- Esr1: IMP PMID:11759285; ISO from CTD PMID:15637090; ISO PMID:15637090 | susceptibility, IAGP PMID:18055862
- Erbb3: ISO PMID:17203220
- Bard1: IMP PMID:18443292
- Stmn1: ISO from CTD PMID:12376462
- Ptk2: ISO PMID:15930288; ISO from CTD PMID:24809783 | disease progression, IAGP PMID:18056629
- Hnrnpab: ISO from CTD PMID:15538050
- Casp1: treatment, IMP PMID:10557324
- Hif1a: treatment, ISO PMID:17280655
- Padi4: ISO from CTD PMID:12376462
- Ccnd1: IMP PMID:17440082; ISO from CTD PMID:12376462; ISO PMID:12376462; 3 more
- Akt1: IAGP PMID:17210696
- Basp1: ISO from CTD PMID:12376462
- Casp7: treatment, ISO PMID:23404339; ISO PMID:23979166; ISO PMID:26699876
- Csn3: ISO from CTD PMID:16316942; ISO PMID:16316942
- Pgr: ISO from CTD PMID:15637090
- Pten: onset, IAGP PMID:18381417
- Pdgfa: ISO from CTD PMID:12376462; ISO PMID:12376462; ISO PMID:16316942
- Vegfa: treatment, ISO PMID:21890879
- Ezr: ISO from CTD PMID:12376462
- Ptn: ISO from CTD PMID:16316942
- Akt2: IAGP PMID:17210696
- Rpl3: ISO from CTD PMID:16316942
- Anxa1: ISO from CTD PMID:12376462; ISO PMID:16316942
- Xiap: ISO from CTD PMID:12766084
- Actg1: ISO from CTD PMID:16316942
- Ccne1: ISO PMID:12602925; ISO PMID:12649181
- Mapk3: treatment, ISO PMID:29435821
- Efemp1: ISO from CTD PMID:12376462
- Hras: ISO from CTD PMID:11376698; ISO PMID:19652463
- Cdh1: ISO from CTD PMID:16316942
- H19: ISO PMID:15170812
- Wnt2: ISO PMID:8065359; ISO PMID:9419423
- Egfr: ISO PMID:17203220; ISO from CTD PMID:2523869
- Rasgrf2: ISO from CTD PMID:12606953
- Lin7a: ISO from CTD PMID:12376462
- Lgals7: ISO from CTD PMID:16316942
- Psme1: ISO from CTD PMID:16316942
- Ddr1: IMP PMID:29298894; ISO from CTD PMID:21283680
- Sox9: ISO from CTD PMID:16316942
- Id4: ISO from CTD PMID:14633621
- Txnip (thioredoxin interacting protein): severity, ISO PMID:15170812
- Mmp1b: treatment, ISO PMID:19622769
- Bax: severity, ISO PMID:20732338 | treatment, ISO PMID:23404339
- Cdkl2: ISO from CTD PMID:25333262
- Lnpep: ISO from CTD PMID:16619500; ISO PMID:16619500
- Apaf1: ISO PMID:14973070
- Wnt3a: IDA PMID:8065359; IDA PMID:9419423
- Furin: ISO from CTD PMID:12376462
- Thrsp: ISO from CTD PMID:16316942
- Pkm (pyruvate kinase, muscle): ISO from CTD PMID:16316942
- Erbb4: ISO PMID:17203220
- Fabp4: ISO from CTD PMID:16316942
- Ilk: ISO PMID:11704830
- Cd44: ISO from CTD PMID:21283680
- Adipoq: disease progression, IMP PMID:19447866 | treatment, ISO PMID:22246620
- Rb1 (RB transcriptional corepressor 1): ISO from CTD PMID:14522882
- G0s2: ISO from CTD PMID:16316942
- Mmp7 (matrix metallopeptidase 7): onset, IMP PMID:9850086
- Rxra: ISO PMID:16344269
- Nsmf: ISO from CTD PMID:12376462
- Fn1: ISO from CTD PMID:12376462
- Arhgap5 (Rho GTPase activating protein 5): ISO PMID:10939588 | disease progression, IMP PMID:19703301
- Gda: ISO from CTD PMID:12376462
- Antxr1: disease progression, ISO PMID:22085271
- Scd2: ISO from CTD PMID:12376462
- Apoe: IMP PMID:22469977
- Atp5if1: ISO from CTD PMID:12376462
- Tsc22d1: ISO from CTD PMID:16316942
- Vamp8: ISO from CTD PMID:16316942
- Il1rn (interleukin 1 receptor antagonist): treatment, ISO PMID:21890879
- Runx1: ISO PMID:29435983
- Mmp1a: treatment, ISO PMID:19622769
- Krt5: ISO from CTD PMID:12376462
- Nudt1: ISO PMID:12036445
- Ccr5: ISO PMID:14597737; ISO PMID:22637726
- Ephx1: ISO from CTD PMID:12376462
- S1pr1: ISO from CTD PMID:12376462
- Casp9: IDA PMID:20012353; ISO PMID:17297389 | severity, ISO PMID:20732338 | treatment, ISO PMID:26699876
- Spint2: ISO from CTD PMID:16316942
- Socs3: IEP PMID:18381452
- Agtr2: ISO from CTD PMID:8389152
- Bgn: ISO from CTD PMID:35234341
- Muc1: treatment, ISO PMID:23015160
- Il10 (interleukin 10): ISO from CTD PMID:14999141
- Plau: disease progression, ISO PMID:18052026
- Eef1a1: ISO from CTD PMID:12376462
- Ca9: ISO PMID:17280655
- Pgam1: ISO from CTD PMID:16316942
- Wnt6: IDA PMID:9419423
- Stat6: IDA PMID:11086031
- Socs1: IEP PMID:18381452; ISO PMID:20354188
- Igf1: IDA PMID:23342276; ISO from CTD PMID:15217511
- Aurka: ISO from CTD PMID:12124350
- Ccr3: IEP PMID:21621198
- Tgfa: ISO from CTD PMID:8603490
- Ccna2: IEP PMID:10713672
- Kitl: ISO from CTD PMID:16316942
- Notch4 (notch 4): ISO PMID:15531924
- Ccnh: ISO from CTD PMID:12606953; ISO PMID:12606953
- Dusp1: treatment, ISO PMID:20837666
- Ube2i (ubiquitin-conjugating enzyme E2I): ISO PMID:15735760; ISO from CTD PMID:16316942
- Ptger1: ISO from CTD PMID:11751431
- Ncoa1: ISO from CTD PMID:21080969
- Cdk2: IEP PMID:16924466
- Actn4: ISO from CTD PMID:12376462
- Stat5a: IMP PMID:20181624; ISO from CTD PMID:12376462; ISO PMID:12376462; 3 more | susceptibility, IAGP PMID:12082622
- Mtor: ISO PMID:22349822
- S100a6: ISO from CTD PMID:16316942
- Csn2: ISO from CTD PMID:16316942; ISO PMID:16316942
- Cnn3: ISO from CTD PMID:12376462
- Cdh13: severity, IAGP PMID:18316604
- Stc2: ISO PMID:18959458
- Krt71: ISO from CTD PMID:16316942
- Tdg: IEP PMID:9794235
- Bak1: IMP PMID:19222350
- Agt: treatment, IDA PMID:20837666
- Rbp1 (retinol binding protein 1, cellular): ISO from CTD PMID:12376462; ISO PMID:12376462
- Gsn: ISO PMID:8895730
- Lep: treatment, ISO PMID:22246620
- Ppara: ISO from CTD PMID:11137312
- Krt7: ISO PMID:8570173
- Myc: treatment, IEP PMID:22384017
- Hp: treatment, ISO PMID:23880232
- Rnpep (arginyl aminopeptidase (aminopeptidase B)): ISO from CTD PMID:16619500; ISO PMID:16619500
- Anxa4: ISO from CTD PMID:16316942
- Tnfsf10: ISO from CTD PMID:21252285
- Prlr: ISO from CTD PMID:16316942; ISO PMID:16316942
- Bad: severity, ISO PMID:20732338 | treatment, ISO PMID:23404339
- Sgk1: ISO from CTD PMID:16316942
- Ar: ISO PMID:12150826
- Trp53 (transformation related protein 53): EXP from CTD PMID:24809783; ISO PMID:17470299 | disease progression, IAGP PMID:18092324
- H2ax: treatment, IDA PMID:22384017
- Rbp4: ISO from CTD PMID:16316942; ISO PMID:16316942
- Aqp1: ISO from CTD PMID:12376462
- Plk2: ISO from CTD PMID:12376462; ISO PMID:12376462
- Des (desmin): ISO from CTD PMID:12376462
- Dio1: ISO PMID:11765219
- Actb: ISO from CTD PMID:16316942
- Trf: ISO from CTD PMID:16316942
- Eif5a: ISO from CTD PMID:16316942
- Pik3r1: ISO from CTD PMID:12606953
- Frmpd1: ISO PMID:17404222
- Stat3: IDA PMID:17483332; ISO from CTD PMID:16316942; ISO PMID:16316942
- Pcp4: ISO PMID:19480007
- Insig1: ISO from CTD PMID:12376462
- Relb: IEP PMID:16260626
- Mif: ISO from CTD PMID:12376462
- Slc25a10: ISO from CTD PMID:12376462
- Cdk4: ISO from CTD PMID:12376462; ISO PMID:14522882 | susceptibility, IAGP PMID:16413469
- Pin1: ISO PMID:22064478
- Wnt7a: IDA PMID:8065359; IDA PMID:9419423
- Tyms: ISO PMID:9635926
- Fbxo10: ISO PMID:17404222
- Gatm: ISO from CTD PMID:16316942
- Pcna: ISO PMID:2567593
- Ggt1: ISO from CTD PMID:12376462
- Mmp9: ISO PMID:19725228; ISO from CTD PMID:21283680 | treatment, IEP PMID:23359979
- Gsk3b: treatment, ISO PMID:28810530
- Trps1 (transcriptional repressor GATA binding 1): ISO from CTD PMID:16316942
- Setd2 (SET domain containing 2): ISO PMID:27766425
- Stat1 (signal transducer and activator of transcription 1): IEP PMID:11325527
- Capzb: ISO from CTD PMID:16316942
- Sod2: ISO from CTD PMID:23964924
- Rps14: ISO from CTD PMID:16316942
- Mmp2: ISO PMID:19725228; ISO from CTD PMID:28574600 | treatment, IDA PMID:23359979
- Dbi: ISO from CTD PMID:12376462
- Bst2: IEP PMID:23806386 | disease progression, IMP PMID:23806386
- Cdc42: ISO from CTD PMID:16316942
- Cdkn1b: ISO PMID:15844214 | treatment, ISO PMID:22651929
- Psma4: ISO from CTD PMID:16316942
- Dnmt3b: treatment, ISO PMID:24447120
- Mpzl1: ISO from CTD PMID:16316942
- Il6st: ISO from CTD PMID:12606953
- Vdr: IMP PMID:15333467
- Mir155: ISO PMID:20354188; ISO PMID:29643534
- Shc1: ISO PMID:31202267 | ameliorates, ISO PMID:31202267
- Xdh: ISO from CTD PMID:12376462
- Mmp15: IEP PMID:15895410
- Fgf7: IMP PMID:9000125
- Abcb1a: IEP PMID:19654309
- Ywhaz: ISO from CTD PMID:12376462
- Cdc25a: IMP PMID:16951165; IMP PMID:17638870; ISO PMID:17283130
- Bcl2: treatment, ISO PMID:22668016; ISO PMID:23404339
- Wap: EXP from CTD PMID:16316942
- Bcl2l1: treatment, ISO PMID:23404339
- Col18a1: severity, ISO PMID:10766159
- Id1: ISO from CTD PMID:21283680
- Rasa1: ISO from CTD PMID:12606953
- Mapk1: treatment, ISO PMID:29435821
- Mmp3: ISO PMID:10428026
- Tnfrsf10b: IMP PMID:17671220
- Itgb3 (integrin beta 3): ISO PMID:22022542
- Cdkn2a: ISO PMID:20681787 | disease progression, IAGP PMID:18060046
- Acsl1: ISO from CTD PMID:16316942
- Afp: ISO from CTD PMID:16322315
- Ptgs2: IMP PMID:18676768; ISO PMID:18279516; ISO PMID:21623034
- Epor: treatment, ISO PMID:12118093
- F11r: ISO PMID:22120722
- Tnf: IMP PMID:19755514
- Tgfbr1 (transforming growth factor, beta receptor I): ISO PMID:12808151
- Ccnd3: IMP PMID:12853979; ISO PMID:16311245
- Oxt: ISO from CTD PMID:15089975
- Slc12a2: ISO from CTD PMID:12376462
- Tpm3: ISO from CTD PMID:12376462
- Csnk2a1: IMP PMID:11827167; ISO PMID:11827167
- Ccnb1: IEP PMID:11146550
- Wnt3: IDA PMID:9419423
- Xrcc3: ISO from CTD PMID:21283680
- Alcam: ISO from CTD PMID:16316942; ISO PMID:16316942
- Ptprb: treatment, IMP PMID:23899555
- Parp1: treatment, ISO PMID:23404339
- H3f3b: EXP from CTD PMID:16316942

Shown not to apply (3):
- Wnt5b : no association, IDA PMID:9419423
- Wnt7b : no association, IDA PMID:9419423
- Wnt6 : no association, IDA PMID:8065359
